# hsa-miR-4539

Organism: Homo sapiens
Source: Harmonizome dataset TargetScan Predicted Conserved microRNA Targets
Set type: microRNA
Association: target gene-microRNA associations predicted using conserved miRNA seed sequences
Measurement: association by computational motif search

Genes (257):
ITGAV, ZC3H15, EGR2, SERTM1, AHI1, ELAVL3, CCDC14, CHMP4C, GPR88, METTL4, CCDC178, MAGEE2, ESRRG, PLEKHM3, SLC11A2, EPC2, LMO4, RFX4, PLXNA4, SPON1, NIPA1, CNTLN, SNX11, SLC6A17, ZHX3,
FOXK1, KRIT1, LPGAT1, EPB41L3, RBM14-RBM4, CADM1, HSF5, TGFB1I1, RBM4, RPTN, LDB3, NXN, NFRKB, SBSPON, TRAF5, TFAP2A, CNTN3, KCNA5, TVP23C, PJA2, MTRNR2L4, BTF3L4, LMO3, CALCR, RAD21,
QSOX2, OPCML, PEX26, MTRNR2L7, HOXC4, KCNB1, MSH3, MTRNR2L5, PAK2, GGT6, MTRNR2L3, ZKSCAN2, BTBD7, TMEM231, DNAJC14, MTRNR2L10, MTRNR2L1, CSNK2A1, KRTAP13-2, MTRNR2L6, AFTPH, ELOC, MGMT, IREB2, HNRNPH2,
ACTL10, GNA13, PRICKLE1, LUC7L2, ANKRD13C, SOX15, PCYOX1L, CLDN22, HNRNPA3, GTF2I, ARGLU1, TNIK, SLC48A1, MID2, ARHGEF26, UBQLN2, BCL2L1, ZNF655, LEPROT, CLBA1, FBN1, C9orf72, FOXK2, CDK5R1, TMOD2,
TMEM33, PTCH1, CNKSR2, CAMKK2, APOLD1, GRIN3A, PDPK1, CD163, BTRC, SORD, BCL11B, CALML4, LNX2, EEF1AKMT2, SRSF1, IER5L, MEX3B, RAB1A, EN1, RPS6KA3, ZZEF1, ANKRD34A, EDEM3, BCLAF3, WDR5B,
VPS4B, VXN, DAZAP2, USP42, GPR180, LHX1, SLAIN2, JUP, KLHL1, SPAG9, KANSL1, SHOC2, VAPA, UCP2, NEFL, CDV3, NFIB, DPP10, RPRD1B, VCP, LRRC4, MAP3K2, SGO1, SNPH, FBXO42,
LARP4, SPRYD7, CACNA1E, WWC3, CBX7, SPMIP8, ZNRF1, TMEM260, SLITRK1, NEGR1, PIK3R3, NCBP3, TENT4B, CCDC69, N4BP1, HUWE1, RBM33, KLHL14, RRP15, CCAR2, CADM3, THSD7A, PAQR5, NT5DC3, CLCN5,
KMT2A, PTP4A2, B4GALT6, ATP2B1, PTBP2, USF3, RNF185, DAAM1, EIF4E3, FZD4, YIPF6, LRP4, PCNX1, SP8, TANC2, SLC5A3, NCAM1, SLC15A2, SETD1B, HNRNPUL1, BCL9, TBC1D15, GRM4, ZMAT3, PEAK1,
CYP20A1, ARL4C, CYB561D1, AIF1L, AADACL3, IGF1R, PPP1R12A, BACH2, PTGR3, ETV6, CBX5, RAB39B, TMEM135, TUB, NFAT5, DNAJB12, SRGAP3, ACOX1, KREMEN1, SNX27, PCGF3, STK4, GTPBP10, FMN1, TIA1,
NR5A2, LMBR1, FOXN3, GIT1, FAM120C, NUFIP2, ARF3, TSTD2, PDK3, SRSF3, ACVR2B, EPHA10, ZNF618, DCUN1D5, WDR82, APBB2, LCOR, ZKSCAN1, ZBTB34, NFYA, UBASH3B, ELK4, FAXC, BNC2, TRIM67,
SH3PXD2A, C6orf89, POLH, ONECUT2, LRP6, PTPN3, RBFOX2

Link: http://www.targetscan.org/cgi-bin/targetscan/vert_70/targetscan.cgi?mirg=hsa-miR-4539
